1,2-propanediol
Homo sapiens, DSigDB

Evidence: text mining of abstracts

Genes named with it (7):
- AKR1B1 (aldo-keto reductase family 1 member B): PMID 20300886, 24933391, 24973582, 23186833, 23077559, 22146728
- CPA1 (carboxypeptidase A1): PMID 21887438, 22527943, 22110685, 22274740, 20525437, 24269869
- DECR1 (2,4-dienoyl-CoA reductase 1): PMID 21685167, 23339487, 23385476, 24365073, 20924577
- INS (insulin): PMID 22541468, 23110149, 20655382, 22457141, 20334541, 24358512
- LDHA (lactate dehydrogenase A): PMID 22056262, 21257084, 22841998, 23821837, 24381940
- OPTN (optineurin): PMID 24014666, 20300886, 22398860, 20541004, 20541004
- SLC25A16 (solute carrier family 25 member 16): PMID 21107861, 20803266, 22371051, 19900521, 24022680, 22046825
